Organism: Homo sapiens
Source: Enrichr library ENCODE TF ChIP-seq 2015
Set type: target genes near binding peaks of a transcription factor in ChIP experiments
Resource: http://genome.ucsc.edu/ENCODE/downloads.html

Genes (1999):
LOC100506810, UBXN10, CAND1, N4BP2, OPLAH, PSAT1, NMBR, KIF21A, ELF4, HDHD3, PDSS1, ABHD2, TCERG1, MIR1538, MIR3191, DYNC1I2, XPOT, ZNF526, KMT2E-AS1, MGST3, MIX23, CKS2, SMIM14, RSPH9, ZNF142,
H4C2, DNMBP, SLC25A10, IL27RA, RAET1L, FGF21, KCNJ18, MIR942, PDE12, KAT8, ZYX, CYP3A5, POLR2H, LOC100130954, LITAF, P4HB, ZCCHC24, ADNP2, ARFGAP2, COPE, ENO3, GNG5, DAD1, PXN, AURKA,
ASB9, TNFRSF18, LOC344967, LOC283050, POC5, AGO3, RWDD2B, TBL1X, IPPK, RGL1, ZNF846, EXD3, SNORD38B, ANKLE2, GDPGP1, GPD1L, RPS6KC1, GSTP1, ANKRD40, SLC26A1, FNDC5, CCDC121, LSM10, MIR3654, GPATCH1,
ADIPOR1, DENND5B, VWA5B1, MIR3926-1, ZNF697, ZNF76, LIMK1, CPLX2, VPS29, NQO1, PPP1R12B, MICALL2, TBC1D23, CD63, LOC645212, ELL2, PSMA5, THAP9, LAMB2, NR1H2, ANLN, SMARCC2, DISC1, TMTC3, CARS2,
SLC1A4, LPAL2, MPDU1, MIR4733, SPEN-AS1, SLC50A1, RBMXL1, NPLOC4, BHLHA15, PHLDA3, SKIL, SPMIP8, NIF3L1, SPPL2A, ERCC1, THUMPD3, ATP5PF, PDLIM7, DAND5, ZNF235, CRAT, MBD5, RPL24, CXorf65, IGFL4,
VPS35L, TFF1, IRAK2, CAMK2G, GTPBP3, GNB1, IST1, GIPR, LINC-PINT, CACNG1, PPP1R13L, CCDC174, SLC44A1, BEST1, TES, IBTK, HSCB, SCG3, MRPL36, PLA2G2F, PTGES, SLC26A4, TLE6, MIR423, CXCL2,
PPP1R15A, GSK3A, ZNF764, PSMC5, HEBP2, RTN4, TMIE, LINC02908, CC2D1A, TLN1, MAPKAP1, MIR3659, F3, MAFF, PAPSS1, RTL6, B3GALT4, SPTBN5, UROD, LOC727710, STRADB, LINC00574, FAM3C, ARC, CC2D1B,
TOR1AIP1, CIMIP5, MIER1, SCN2B, BHLHE40, LOC100507377, RFFL, ST7, ATP6V1D, AHNAK, LRRC8E, MAP1LC3B, SCFD1, ZNF219, INSIG1, GRPEL2, DEPDC5, GPN1, IKBKG, XKR7, RPRD1A, BORCS7-ASMT, NFE2L2, RABAC1, CHLSN,
HNRNPM, LINC00114, LOC100505633, CTNNB1, LGALS12, ZNF778, UBL3, ASTL, SMCR9, DCTN4, MBTPS2, STK10, NPAS4, NOLC1, TRIM17, MIR3184, DUSP1, SNORD38A, MSL2, IGSF9B, CALM2, CARD19, ECH1, LACTB2, CCDC175,
SOCS5, SPDYC, TRMO, S100A4, C2CD3, CELSR2, ARMC5, SETD1A, RAB31, SDF2L1, RTEL1, CCRL2, ZNF706, PPME1, NUMBL, SNX29, P2RX6P, BABAM1, SEC61A1, HECTD3, LOC100289230, LOC100130093, TRMT13, SNORA17A, MIR4738,
LINC01011, TCEA1, SYT7, TAB3, PSMC6, RAET1K, BLVRB, FOXA3, CLCN6, ANAPC11, LOC648809, ROCK1, LOC641515, MIR155, ZNF341, GABPA, MAPRE3, VIM, NUP188, PRDM10-DT, HSPA9, GHRL, CLDN5, APCDD1L, RIF1,
PLEKHF2, TRNAU1AP, ZNF548, LSM3, ME1, TUBB2A, LSR, CLK1, MAPK6, ENSA, IFRD1, DEDD2, ZNF93, ANAPC10, MAP2K1, USP9X, TNFRSF10B, KDM6A, MRPL17, GOLGA3, FBXO32, CCDC50, RPS15A, FBXO27, ZNF184,
ACTC1, XPC, ISG15, RRAS, RNASE7, DCAKD, PLEKHG4, TARS2, PAXX, ZMYND8, FBXO34, MIR22HG, CCT5, FBF1, SFT2D3, LOC643723, MTMR4, SREBF2, WDFY2, SLC45A4, ZNF260, UAP1, BRME1, MSH2, VPS33B,
FDXACB1, COQ10B, POLR1G, ELF1, AFTPH, FAM216A, XKR9, RNF182, ITGAV, ZC3H4, ODAPH, PLEKHJ1, MYL9, GATA3, RAPGEF3, OR2AE1, BIN3, LOC400752, URM1, ATXN7L2, ABCC1, YPEL4, CELSR3, LOC340037, SMPD2,
DCAF1, UTP14A, TP53, LAMB3, CDC50CP, INAFM1, NAA15, NEURL2, PTPRN, VASP, FBXW4P1, CHI3L2, MAPK8IP3, CENPW, MT2A, CLTB, CSRNP1, GABPB2, TXNRD1, MIR718, KPNA7, GGACT, SPAG5-AS1, IFIH1, THOC6,
KEAP1, NNMT, MIR4434, ITPKC, ACTR1B, CRX, CHCHD5, PLP2, DCSTAMP, DEFB135, VPS37B, ROCK2, NAB2, MAP3K10, DSCR4, ZNF233, PCGF1, SUMO2, TIPARP, RPAP3, ROCK1P1, MKNK2, FNIP1, SSBP2, TMEM156,
RCN1, LAPTM5, SPAG17, CLIC2, PXK, APBB3, PAF1, B4GALT3, LTN1, MAFG-AS1, RAB13, CD247, ARL1, DYNLT2B, MAST2, PRDM10, FGF5, ERI1, TMEM131, MRPL2, SP140L, HSP90AB1, RPL37A, TMEM41B, COX19,
MICAL2, UPP1, DAB2, TMT1A, AKAP1, SLC25A39, OSBPL7, SRXN1, RBM25, GINM1, RBBP5, ABCB6, CAST, MED15, MCUB, LOC100130880, PABIR3, TCF12, EXOSC3, SLC66A1, IFI16, SEPT5-GP1BB, TMEM43, MBD6, PEX7,
TAGLN2, XPO6, ZBTB47, MRPS15, RIMKLA, HEY1, RBBP4, CEP97, TINF2, RNF11, GRN, SPACA3, LOC148696, NDUFB10, CORO6, ETV5, TRIB1, DYRK1A, SLC35E3, NDUFA12, HJV, MYEOV, ABCA5, LOC149773, LRRC43,
MIR3646, STX3, PROB1, BLMH, SLC16A6, SPATA45, LOC644189, NACA, MARCHF7, RAB40C, RUNDC1, RTN3, MIR3154, RHBDF1, TNNC2, KCNJ14, RRAGC, PERP, CD84, MIR1286, SNX10, ITGA3, SGO1, POLL, LYSMD3,
GPN3, SHROOM1, OR8B8, LUC7L3, KDM1B, SPTBN4, NARS1, TXNL1, CIAO2A, LOC284751, GMFB, GLRX, TAOK2, UBE2J1, PRDX5, LYPD5, CSTF3, PTPMT1, GTF2A1, RIC8B, DGCR6L, KLHL21, MAGOH, RPL23A, NOXA1,
LIPT2, IL17RE, ST7-AS1, RLF, ARRB2, GTF3C2, AP4S1, EIF3I, PGLYRP4, MPG, OBSL1, ARHGAP10, MXRA7, COPS6, USP2, MIR4674, OSMR, EMP3, PIM1, NFATC3, MIF4GD, INO80B, MIDN, DMPK, HEPH,
LOC284080, EIF5, PLAUR, KLF11, KLK1, LSM14B, DRC9, ZNF562, LY96, LOC100287042, MCC, CDCA8, MATR3, ENY2, CRKL, LOC100128288, MIR451B, ZBTB43, ULBP1, SCARNA16, KDM4C, IL15RA, CACNG3, CFAP68, PGR,
IFT88, PHF19, KAT6A, LAMTOR5, RNPC3, KIF3A, GINS3, DSCR8, TMPRSS11F, HROB, CHST14, VTRNA1-2, SLC35E4, CYTH4, FIS1, TMPPE, SPAG5, ESRRA, ZNF623, RNF10, LTBP1, FADD, RBPJ, SPATC1L, ERRFI1,
RAB29, WASF2, ISG20, HBP1, PUM3, NEURL3, SNORD114-5, ZNF497, TMEM245, CHCHD4, ESPN, SLC39A5, MIR199B, BAG4, ECI1, LHX6, TNFAIP3, SLC35F6, RBM15, IGFBP4, PEX26, LINC02694, N4BP3, NEBL, SPINK13,
FAM180A, SSX2IP, CCL5, PGLS, PKP3, MDM2, YARS1, GSTO1, FCRLB, TOR1A, LOC100287036, SNHG6, TUBB3, MATCAP2, PTS, SDCBP, IL12B, DCLRE1B, CHMP3, PTPA, UTP11, MAP1S, G0S2, ZNF280A, KCNK5,
SLC22A4, QTMAN, COX18, SYTL1, IFTAP, MIR145, REEP4, LOC100499227, LBR, TTC33, LOC100272217, SAP30BP, GAD1, DDIT4, IFITM10, BSPRY, ZNF274, COL7A1, VTRNA1-1, ELF3, WDR54, DMBX1, ABCA15P, RAD9B, LOC339807,
RNF181, DDX3X, UFSP1, LOC100287944, CLTC, SUN2, LYPLA2, F2RL3, ZNF414, GBP2, MIR1205, CAPN1, CAV2, HEXB, CAMTA1, RND2, JUND, UBALD1, OR4C3, LINC01465, CAPN2, DNAJB2, TRIM5, SNRPA, FXYD2,
PSMD7, PIGO, AFF4, TBX6, CNIH4, ZNF446, SLC25A23, TICAM2, NR0B2, HSF1, EIF1B, TRAPPC3, LOC100507495, SLC29A2, CERCAM, TMTC4, MIR4449, YWHAG, ALDOC, MIR130B, IFT80, SERF2, VPS54, TUBA1C, LOC100507140,
LOC647323, DYSF, FAM8A1, RAB36, NECAB3, ZNF410, TNIK, PPP1R27, NDUFA11, YPEL5, NIBAN2, SACK1A, EMILIN2, TYW2, LOC200261, TSR1, MIR3188, KRT5, LMAN1L, TTC4, VPREB1, ELOVL6, KDM5B, CCDC159, LTAP1,
ESCO1, MIR4439, TMEM184A, C16orf96, RAB30, RECQL5, SDC4, IQCN, QRFP, COTL1, RANGAP1, VPS26C, ABHD12, LMNA, HES4, MMP19, ATPSCKMT, FAM162A, FADS3, OLMALINC, RDH11, TRPC4AP, DEDD, HGSNAT, MIR3978,
MSANTD4, IL40, CCDC70, UCK2, MAP3K5, ZCCHC8, INHBE, SNORD139, DOLK, KCTD20, LOC387895, PIP5K1C, CYTOR, GPATCH2L, MIR3926-2, REST, NACC1, ARHGAP18, ACY3, SLC35A4, EIF4E, ZC3HAV1, CACNG7, GPR6, CDKN1C,
ZKSCAN1, SSMEM1, RRM2, CD3D, RIN1, TREX1, CA5B, TMEM144, LTC4S, LAPTM4B, LOC100499177, INTS14, MAML2, PCYT1A, BST2, ABHD4, SYCN, CNPY3, ZBTB48, NAA16, MIR4257, RHBDD3, KRTAP12-3, SYMPK, TFAP2A,
SGSM2, PHLDA2, ALDH3B1, KLF6, PDXK, SPRY4, ABCA12, MIR1207, UBE2D2, RAD51C, SLC1A3, WDR59, ANTXR1, SPRYD3, G6PC3, DIAPH1, MLKL, MIR1293, FOSL2, LOC148413, NSMAF, SLC9B1, EXOC2, LOC148189, THEM6,
RBM7, BCL7B, IRF9, CREM, GHITM, PSAP, SBK3, GIT1, ZNF280D, ENTPD2, SLC22A20P, ATG5, IL2RG, PRPSAP1, GGNBP1, GABPB1-IT1, LOC100498859, APOBEC3B, ASF1B, KRTAP10-4, ANO8, SNORD114-18, SHC1, CCDC163, DHRS3,
HJURP, CSTF1, MIR4748, RAB1B, C10orf71, KLF13, RASGRP1, LYPLAL1, EEF1A2, KRTAP10-3, STX4, AGPAT4, OSGIN1, PTPN1, POGLUT3, BAG3, SESN2, MIR193A, BORCS7, LOC729506, GTPBP2, GJA9-MYCBP, VAMP8, ACVR1B, SPRED1,
LOC339894, MIR4276, TMEM95, KIF12, FKBP2, RO60, TMEM128, NLRP11, IL19, MAFG, LOC100507584, ARHGAP21, EVC, IRF2BP1, JAK2, TDRKH, GPRC5C, ACTN4, TBC1D7, BARD1, ABCF3, CTNNA1, NDUFS6, SUSD1, HMGA1,
IMPA2, EGFL7, RAB1A, ATP5MC1, DNAAF5, DPP3, E2F6, TRAK2, TESC, AP5B1, IQGAP2, ALYREF, CENPM, GYG1, YDJC, ISL2, NBEAL1, WRNIP1, MEAK7, RHOT1, MIR301B, SNORA71B, ARHGDIA, WEE1, ABT1,
PIGY, TRIP13, VDAC2, SERTAD4-AS1, KIFC3, ARRDC4, NFKBIE, EPS8L2, RHOG, PTGDS, GATB, PSEN2, TXLNA, TTLL11, SLC35G2, ELL3, PRF1, AQP3, PRNP, BEND6, PFKL, TBK1, PIGB, MT1A, DCTN2,
NUP62, ARFGAP3, SSC5D, MIR4648, CALHM3, SH2D1B, ARG2, ZNF217, CSNK1E, SCOC, EPRS1, GON4L, LINC01963, FTSJ3, FUT1, SH2B2, FGF22, LINC00339, ELOVL7, STAT3, AHI1-DT, MAD2L1BP, TENT5B, SPATA12, TMED1,
GSR, PPP2R5A, CRY1, MIR3190, NOP14-AS1, RNF224, LOC100130015, CD55, DDX10, CARD8, MIR7-3HG, TIRAP, ZNF512B, PSMC4, ITGA5, NF1, GLO1, SMIM13, OSER1, RPS27, LOC285965, CHD1L, SLC22A11, COQ8B, KCNC4,
AIFM2, BFSP1, ASPSCR1, LOC401109, IL1RN, SKI, ZFYVE1, RANBP6, RAB24, BAZ2A, RNASET2, PSMD3, USP12, CLDND2, SNAPC5, GAL, LFNG, GLRX3, YEATS4, BRD9, HSPBAP1, SPCS2, PCIF1, ULBP3, PIGS,
NUDCD1, KCNK1, PCBP4, UCKL1, SEC14L1, PGM2, SH3TC2, SMAD6, GNGT2, CTBP1-DT, FCGR2A, SLC29A3, UBE2I, LOC100506305, PXT1, CCDC191, LOC100506233, AP2A2, HCFC1R1, TMEM9, SF3A2, HEXIM2, ZNF215, ILKAP, ARHGAP12,
LTK, TSGA10, ZNF879, C19orf44, CYFIP1, SLC35A2, MATCAP1, ACAD10, NMI, B3GALNT2, ELMOD3, PUS7, TTC9B, ZMYM6, ESYT1, APLNR, CEBPE, TPGS1, DPCD, LONP1, MAP7D1, AHI1, LOC286238, SLC35F3, SAMD8,
CCDC12, ASXL1, P4HTM, LOC439990, CEBPB, ZNHIT1, RHOBTB2, HK2, ADAMTSL4, SLMAP, LOC100131496, CNPPD1, PKM, SLC49A4, LYRM9, GLB1, PTPN21, TMEM205, ZNF683, KPNA6, SYTL2, SASS6, GLI3, ZNF483, EEF1A1,
PSAPL1, SRGN, PALD1, VTN, ATP8B3, TMEM129, CCDC22, TRAF4, ZNF326, SACK1H, SYNRG, HTATIP2, UBE2L3, LOC100507373, MIR1208, ACP5, TJP3, ATF5, ALOXE3, SNPH, MIR1307, C19orf12, GCNT1, UCN2, KRTAP2-4,
PRECSIT, CSF3, SNORD42B, BCS1L, PPP3CB, SH3BGRL3, JTB, PTCH2, SHC4, ENO1-AS1, CTSA, STAT5B, PCCA, ADAMTS14, GP6, SPC24, MDK, SLC7A1, FLOT2, AKR7A2, EWSR1, LSM1, UTP25, S100PBP, GLUD1,
GABPB1, ST7-OT4, CD320, ZDHHC12, TTLL4, VSTM4, LRRC8B, IPO7, MIR451A, CYC1, GPR183, AMZ2P1, TM9SF3, MFN2, IMMP2L, MCCC1, SOCS3, SMARCC1, LOC100129196, SLC25A28, ATP5F1D, DDI2, HINT1, DERL3, TUBB6,
CUTA, MIR4756, TRIOBP, TM4SF19, LOC286059, YIF1A, LOC100505783, AARS1, TGIF2-RAB5IF, GBE1, TMEM234, SACK1G, SNORA14A, RTEL1-TNFRSF6B, NUMB, BTBD19, TNFRSF12A, SCN1B, SELENON, CORO2A, MIR4510, KBTBD6, AP1G1, MIR4530, ZFP69B,
CYP4F3, CRELD1, LOC100507466, SH2D5, SKP1, GABARAPL1, HHIPL2, PLK1, CHRNA9, KYAT3, CLUH, COQ8A, CDK15, SLEAR, MDC1, TEX14, NUP210, CAPG, FBXO38, TMEM40, MSANTD3, PMCH, CHST4, LOC401588, UBAP2L,
LOC257358, ARL4A, TRIM65, CDHR4, WDR37, FBXO31, ALOX5, STX18, CA13, VWA5A, PUS1, MPP3, COX20, UNC13D, MISP, LOH12CR2, TUBGCP3, HRH1, PDE4A, LOC100505549, SERPINB1, LPXN, LMO2, NPY4R, LGALS17A,
SPRR2D, EVI2B, MTMR9LP, RILP, WDR82, MAPK1, ADGRF4, SLC39A13, KIF15, FZR1, LOC100288181, ARL6IP4, DUSP13B, KIAA1586, TIPRL, NUDT18, FBXO46, XRRA1, SPRED2, DNAJC1, URB2, LIPT1, KDM3A, B4GALT5, DDIT3,
RPN2, NOSTRIN, SPAST, KPNA4, LOC100128822, WDTC1, PRSS36, YBEY, SOD2, LOC100506599, ADGRG3, DDX60L, AP1M1, MIR30B, LRIG2, DUSP22, PLBD2, CREB3L1, PNMT, LOC647979, TASOR2, HILPDA, MIR148B, PIR, MIEN1,
CHAC2, PMPCA, WDR19, MRPS16, ALKBH8, HELQ, TIMP1, CAP2, EPCAM, POLR1D, FLJ45983, SSR2, ZNF534, FERMT3, NME1, PBDC1, MIR4690, ODF2, TIMCC, XPNPEP2, ATP11A, SLC25A45, LOC100507300, NMT1, P2RX4,
KANSL3, LINC02716, TMA16, TMEM198B, HECA, RAB4B-EGLN2, TRMT1, ACTMAP, SPHK1, FBXL17, TMEM105, IGFN1, CCDC86, LNX2, PPIL2, ARHGAP1, ATAD3A, GMDS, UBC, APOC1P1, MYO18B, ZC3H12D, TBC1D15, NANS, GPR3,
LOC100507564, TACC3, LOC100861402, NDRG1, LOC440600, GADD45A, ZNF222, HSPB6, FUNDC2, FPR1, DXO, FLNC, FEM1A, LEKR1, GPC2, ZXDC, STAG3, LOC286467, APOE, LOC100505738, LGR6, ERBB3, ZNF518A, NIPSNAP2, MYG1,
MIR4664, CIZ1, CYP2R1, MICALL1, SLC36A4, PLK3, RNASE1, FTCD, MIR3138, EXOC3L1, FOXA1, ARID3B, AZGP1, SUN1, NOTCH1, MRPS18C, PSMD14, FLJ33065, LOC284009, LOC154092, UNK, FIBP, CD300C, MRPS23, SIK3,
SMAP2, CD109, ZFP90, TGFBR1, MIRLET7I, ZBTB10, NEK2, SNORA17B, TOP6BL, ATF4, PSMD9, VPS18, MIR4323, ZNF785, MIR4710, MALAT1, ATP5F1E, PROSER3, SLC9A8, NME1-NME2, SMC4, SPTY2D1, PACC1, CCDC32, GJA9,
IL4I1, ADAM15, CHD6, MFAP2, TRAF3IP2, ZFAND2B, CLU, AXDND1, PLAT, AIRIM, DNAJC14, TNFRSF4, RP1L1, MIR144, SHLD2, C8orf74, HINT2, SNORD46, SLC17A5, GRM1, AFG3L2, SPEN, BOP1, TUBB1, TM4SF19-DYNLT2B,
MST1R, NSRP1, TSLIG1, HDAC7, PDZK1IP1, PCMT1, ZNF579, CACUL1, RELA, ZNF524, EEF1E1-BLOC1S5, EXD1, ETNK2, ZNF593, LMLN, INO80B-WBP1, CASP14, SLC20A1, OR1J1, PKD2L2, PPIL3, ASPH, PAIP2, RASIP1, EIF2B5,
SUMO3, GEMIN8P4, IL6R, SDSL, DNAJC5B, TAF5L, CD68, DNAAF10, ZSCAN31, SH2B3, CATSPERD, BOD1L1, FCRLA, CARD8-AS1, TMEM37, STMP1, IRF2BPL, OGT, PCGF5, RELT, SLC39A3, TMEM115, LRP1, CCNL2, LCN2,
ZNF32-AS3, MIR760, RBM27, SGMS2, MED29, NEU1, ECM1, E2F7, PPP2R5B, CIB1, SLC25A19, ENTR1, RPS29, CPNE2, RIC8A, CTDSPL2, NR1D1, SGK2, ZMYM1, KRT8, CLASRP, LOC148709, NAP1L1, B3GNT6, SLC12A6,
GRSF1, DHX34, SEC14L2, RACGAP1, LOC100130197, RAB4B, CYP51A1, ZNF808, DMXL1, RETSAT, LINC01433, FOS, LOC100505746, PTPN23, TAX1BP3, RELB, GPER1, NDUFA5, UBXN4, SNORA26, TM2D3, PCNX2, FOSL1, LGR5, USP3,
PNO1, DDX49, BACH2, KCNN4, CHRNA6, MAP1LC3B2, MIR4732, EMC6, PLEKHO1, CTBP1, RAB5A, SIRT5, H2AC15, YTHDF3, DHRS7B, NFU1, KDSR, MAP1LC3C, UBE2QL1, AP3S2, NFAT5, PIANP, DOC2GP, CLPX, TRPV3,
TMEM185B, IL6, MIR4766, GPAT3, MCM3AP, HIGD1A, RFT1, BIRC3, VPS28, SPG11, TMEM38B, AP2B1, TRAPPC14, ARAP3, MAPRE1, PLOD3, COL6A1, PROKR1, TMEM106B, SAXO4, TEX19, HLCS, ANTXR2, H3-3B, GLYR1,
AHCYL2, OPN4, EIF3K, PATL1, PTPRH, F11R, RAET1E, LOC284632, BICD1, ACOT9, MACROD1, DCAF8, FSD1, BORCS5, KLHL27, MIR4466, WTAP, ANKRD46, CPA6, SLC26A2, SNORA16A, RPTOR, SSH2, HOXC10, PSMD2,
NOCT, CENATAC, PAQR4, PHTF1, ACVR1C, SNCG, MIR1228, AMHR2, CCR7, CNPY1, ADSS1, SLC33A1, ABCB8, NUCB2, RUFY3, PDAP1, MGST2, LDB3, SNX30, FKBP8, ERLIN1, MTHFR, CAPNS1, REXO2, EGF,
LPAR5, CLCF1, ARF4, TMEM64, CDHR2, GSPT1, SNHG20, PRCC, KIF20B, AIM2, TNFRSF17, HELLS, CEP290, FAM225A, PAFAH1B1, ARPC5, COL16A1, CCSER2, BUD31, GNPDA1, CPSF1, SLC26A6, SKA1, SFN, GCN1,
TCEAL8, ABCC13, CKS1B, SNORD88B, ARL16, LUC7L, GDF15, SEC14L5, TMCO6, AIF1L, TOR4A, GAPDH, PLEKHB2, BRAP, ALG13, RAB37, UBE2D4, C8orf58, SLC67A1, USP39, GARS1, KLC4, TMEM65, PURB, NKG7,
TPD52L2, CRYBB2P1, USP38, ID1, NFYC, CXXC1, STX6, CRK, TMBIM1, AARSD1, ANXA6, NEMP1, SERPINB8, KSR1, TRIP6, URGCP, SIGLEC10, LOC100507246, ACKR1, ARHGEF2, GALNT5, CCDC88B, VTRNA1-3, DENR, PLPP7,
UVRAG, LOC100128682, ITGAX, FER, APOBEC3C, SRSF2, ABI3, DKFZp451B082, PAEP, ATP4A, ATP5ME, SNORD114-19, PARP4, S100A5, LOC100506190, PSMD12, SERTAD1, MAGEB2, CHRNB4, MFSD12, FAM131A, DANCR, RETREG2, ANXA2, VSTM2L,
ZNF613, C3AR1, POU3F2, INKA1, MIR4761, REPS1, HPVC1, LOC338739, RNF34, FBXO5, ECSIT, LBX2, ACADVL, SNHG12, DPH6, SPI1, KCNH2, C11orf71, IRAK1, SP100, DDX21, USP14, MMACHC, ADAM19, PLK4,
AZI2, CCNI, TMEM167B, COXFA4, TNFRSF8, RHOV, HKDC1, SNORA71A, TMEM179B, TCF3, POU2F1, FLJ33534, ZFTA, LOC150185, DNM1P35, LOC440028, SIAH2, MIR4256, DYNLT4, UCHL5, PRELID1, C8orf76, PRKACA, REPIN1, KLF4,
GAS2L1, GPN2, NICN1, WDR6, CAMLG, ZNF227, USP6NL, ZDHHC8, ZMIZ1, CREB3, HPD, FADS1, QPRT, EEF1E1, EIF3J, SARAF, AUP1, IARS1, SLC25A51, SNHG4, GPR39, TFE3, AGGF1, GSE1, EPS8L3,
PDPK1, RALB, C3orf80, CPEB1, PPA1, TRMT112, ORAI2, TMEM239, LOC145474, ENO1, MGAT5B, PRSS38, LOC100652770, LPIN1, IL17RC, ZNF165, MIR3189, LOC100507266, PLIN5, CADM4, GCLM, LENEP, USPL1, MIR4470, DOT1L,
MRPL24, TYRO3, ADGRF2P, MYLK3, HSPA13, SPRR3, SCN9A, LOC100130557, HEMGN, STAT6, RREB1, PNPLA6, TCP11L1, MAN2A2, DISP1, FDX2, LOC541471, OR13C4, GUK1, TPH2, MPI, DLG4, MIR4645, PADI4, SMG9,
LOC100507588, NLRP4, INHA, CDK4, FHOD1, ZNF589, PMFBP1, PPP6R1, HCRT, HGS, FKBP5, LINC03042, SSUH2, SMARCA2, GAB2, XKR8, PLEKHN1, CEP85L, S100A2, LRRC15, LINC00239, RTL8A, MCCC2, TPK1, KBTBD8,
FAM204A, EIF3D, QTGAL, POP4, MYBPHL, LOC100507410, MXD1, QTRT2, SPAG9, ZNF408, ADORA3, TACO1, AP4B1, EVI5, TM9SF1, LY6K, RESF1, RND3, STX12, LOC728978, PIP4P2, MARCHF3, DAGLB, LOC285972, FNBP4,
ZNF512, ZNF571, TGIF2, TCEANC, ARHGDIB, ADGRF1, PIM3, EIF2S1, CHEK2, L1CAM, KLKP1, IWS1, UBN1, NAPA, KIAA1143, TBX10, SMIM10, PNKP, UCP2, ECPAS, NF2, HS1BP3, ABCE1, DAPK3, TMEM82,
CBY3, SACK1F, CD99L2, ZNF674, ULBP2, ZNF3, CDC42BPG, CD2BP2, KIAA0513, ASB8, RND1, CLIP2, EIPR1, FUBP3, SS18, ZSWIM2, MIR4736, PEX6, CCL24, PAK1, FHIP1B, ZNF44, MYL6B, KBTBD7

Set: eGFP-FOS K562 hg19
